B.pppa
Caenorhabditis elegans, Alliance of Genome Resources curated wild-type expression

Cell of male proctodeum, post-embryonic pedigree B.pppa.

Identifier: WBbt:0004810
Parent terms: is a proctodeal cell

Genes expressed here (3):
- egl-17 (uncharacterized protein): (Nematoda Life Stage, in situ reporter) PMID:10373307
- lin-29 (C2H2-type domain-containing protein;Zinc finger transcription factor lin-29): (Nematoda Life Stage, immunohistochemistry) PMID:9986728
- cog-1 (Homeobox domain-containing protein): (Nematoda Life Stage, in situ reporter) PMID:12482710
